GO term: regulation of single stranded viral RNA replication via double stranded DNA intermediate
Species: Bos taurus
Database: Gene Ontology annotations
Description: Any process that modulates the frequency, rate or extent of single stranded viral RNA replication via double stranded DNA intermediate.
Identifier: GO:0045091
Synonyms: regulation of retroviral genome replication
Parent terms: is a regulation of viral genome replication; is a regulation of RNA biosynthetic process
Regulates: regulates single stranded viral RNA replication via double stranded DNA intermediate
Child terms with annotated genes: negative regulation of single stranded viral RNA replication via double stranded DNA intermediate (4); positive regulation of single stranded viral RNA replication via double stranded DNA intermediate (2)
Aspect: biological process
Evidence codes: IEA electronic annotation; ISS sequence or structural similarity

Genes annotated directly (1):
- CXCL8 (C-X-C motif chemokine ligand 8): involved in, ISS; IEA

Further genes annotated to more specific terms (6):
AICDA, APOBEC3H, HMGA2, INPP5K, TOP2A, TOP2B
